GO term: negative regulation of viral transcription
Species: Macaca mulatta
Database: Gene Ontology annotations
Description: Any process that stops, prevents, or reduces the frequency, rate or extent of viral transcription.
Identifier: GO:0032897
Synonyms: down regulation of viral transcription; down-regulation of viral transcription; downregulation of viral transcription
Parent terms: is a regulation of viral transcription; is a negative regulation of viral process
Regulates: negatively regulates viral transcription
Aspect: biological process
Evidence codes: IEA electronic annotation

Genes annotated directly: involved in, IEA (4):
LARP7, HEXIM1, ZFP36, UBP1
